Organism: Macaca mulatta
Source: Gene Ontology annotations
Aspect: biological process
Evidence codes: IEA electronic annotation; ISS sequence or structural similarity

Genes annotated directly (2):
- NAT10 (N-acetyltransferase 10): involved in, IEA
- MYC (MYC proto-oncogene, bHLH transcription factor): acts upstream of, ISS

Further genes annotated to more specific terms (223):
WDR46, RPL26, NOL11, RPL7A, GAR1, HEATR1, RPUSD3, RPL27, FDXACB1, EXOSC5, A0A5F8AR04, SBDS, MRM1, DDX47, RRP36, RPUSD1, A0A5F7Z8N6, RPS7, REXO1, A0A5F7ZBM1, ZCCHC4, UTP18, NOL10, ESF1, FTSJ3,
EXOSC8, TSR3, RBFA, TFB2M, ZNHIT6, EIF6, SIRT7, ERN2, CAVIN1, WDR3, BOP1, REXO5, ERI2, NGDN, ZNHIT3, RPS16, TSR1, F7HDW5, MRTO4, EXOSC3, F6Y2W7, LOC698741, A0A5F8A835, AATF, ALG9,
SLFN11, NSUN5, MTREX, GEMIN4, RPL7L1, SRFBP1, IMP3, EXOSC10, UTP14A, FBL, MRM3, DDX24, MRM2, EXOSC9, BRIX1, A0A1D5Q151, RPL14, TRMT112, GTF3C1, F7GMK6, DDX54, DHX37, URB1, DCAF13, F6UCW2,
FCF1, F6SX23, UTP20, GTF3C2, MYEF2, DDX27, WDR36, DDX51, PWP1, RPS27, DDX10, RRP15, EXOSC4, RRP7A, ERI3, RIOK2, SNU13, SLFN12, MARS1, F7DZT6, PIH1D2, EXOSC2, POLR1G, UTP6, RPF2,
ERI1, EXOSC1, GTF3C5, RBM34, UTP23, LOC712267, UTP11, HNRNPM, MYG1, WDR18, RPS27L, A0A1D5QAL8, NSUN2, IMP4, UTP4, PES1, RPS19, RRP9, RCL1, DDX18, SLFN14, NOP53, WDR12, RRP8, BYSL,
RPL35, FBLL1, POLR1A, PRKDC, RPS28, WDR55, RIOK3, NHP2, SART1, WDR43, TAF1B, UTP25, DIS3L, TBL3, MTERF4, METTL25B, DIMT1, PAK1IP1, RPUSD4, TFB1M, ANG, DDX52, A0A5F7ZAL9, METTL15, NOL6,
RPP40, RIOK1, DROSHA, NOB1, PDCD11, NSA2, F7EK10, NOC4L, KRI1, NOP10, A0A1D5QLL8, RPS13, SLFN5, NOP9, RPS21, SPIN1, RPF1, A0A1D5RGU8, A0A5F7ZPG1, TCOF1, LYAR, ABT1, SDE2, RPL7, TSR2,
A0A1D5R8E6, MPHOSPH6, LOC698056, BUD23, PIN4, SLX9, MPHOSPH10, MAK16, NOP14, NOL7, YBEY, RRS1, UTP14C, EBNA1BP2, EXOSC7, RPUSD2, NOL8, RRP1B, LAS1L, RPS15, C1D, XRN1, PWP2, F7HLL9, PPAN,
DKC1, PELP1, NOP2, EMG1, WDR74, NVL, METTL5, POLR1E, DDX55, NOL9, SLFN12L, RPL5, POP1, DIS3, PIH1D1, RRP1, A0A5F8ACZ9, UTP15, TRIR, RNF10, REXO4, RPL35A, LSM6

GO term: rRNA metabolic process
The chemical reactions and pathways involving rRNA, ribosomal RNA, a structural constituent of ribosomes.
Identifier: GO:0016072
Synonyms: rRNA metabolism
Parent terms: is a RNA metabolic process
Child terms with annotated genes: rRNA processing (199); rRNA transcription (14); rRNA catabolic process (17)
